Organism: Homo sapiens
Source: Harmonizome dataset GO Cellular Component Annotations 2025
Set type: cellular component
Association: gene-cellular component associations from curated gene annotations
Measurement: association by literature curation

Genes (7):
DLAT, LDHD, PDHA1, PDHA2, PDHB, PDHX, PDK2

Gene list: pyruvate dehydrogenase complex
Complex that carries out the oxidative decarboxylation of pyruvate to form acetyl-CoA; comprises subunits possessing three catalytic activities: pyruvate dehydrogenase (E1), dihydrolipoamide S-acetyltransferase (E2), and dihydrolipoamide dehydrogenase (E3). (Gene Ontology, GO_0045254)
Link: http://amigo.geneontology.org/amigo/term/GO:0045254
